secretion (GO:0046903)
Drosophila melanogaster, FlyEnrichr library GO Biological Process 2018

Set type: genes annotated to a Gene Ontology biological process

Genes (13):
- trpl (transient receptor potential-like)
- CG10226 (uncharacterized protein)
- CG30344 (uncharacterized protein)
- Mdr49 (Multi drug resistance 49)
- CG8028 (uncharacterized protein)
- Dh44 (Diuretic hormone 44)
- Lk (Leucokinin)
- Mdr65 (Multi drug resistance 65)
- Mdr50 (Multi drug resistance 50)
- MRP (Multidrug-Resistance like Protein 1)
- Oatp58Dc (Organic anion transporting polypeptide 58Dc)
- Dh31 (Diuretic hormone 31)
- CapaR (Capability receptor)
